microRNA set: regulation of cholesterol metabolic process (GO:0090181)
Species: Rattus norvegicus
Database: miEAA, GO Annotations indirect mature

microRNAs (1):
rno-miR-27a-3p
